Transcription factor: Myt1l (myelin transcription factor 1-like)
Species: Mus musculus
Database: DoRothEA, low-confidence levels D and E
Confidence scale: A (highest, curated) to E (lowest, predicted from motifs or co-expression)

Confidence E, negative mode of regulation (280):
Myt1, Dpysl5, Lix1, Tagln3, Grin2b, Vwa7, Mgat4c, Ctnna2, Lrrtm2, Chd5, Pitpnm2, Atp2b3, Slc8a2, Crmp1, Gad1, Cdh18, Elmod1, Tmem145, Ptprn, Jph3, Add2, Erich3, Arhgef9, Cfap74, Ncam1,
Actl6b, Kcnc2, Celf4, Rph3a, Caly, Cyp4f13, Slc12a5, Stmn4, Xkr4, Slc15a1, Nrsn1, Syn1, Ncan, Slc36a2, Rtn1, Srrm4, Atp2b2, Cend1, Zfr2, Kbtbd12, Zc3h11d, Pdzd4, Slitrk1, Neurl1a, Dgki,
Gabrg3, Gfod1, Scn2a, Svop, Atp1b4, Gtf3c6, Ccdc158, Fndc9, Tnr, Dcx, Cacna1d, Fbxl16, Foxg1, Gsg1, Zbtb8b, Riiad1, Dscam, Etnppl, Cyp4f16, Gap43, Proser3, Ngb, Kcnj9, Cep126, Amer2,
Ttyh1, Slco1a1, Creg2, Ttbk1, Cpne6, Exd1, Pkd1, Sez6, Ina, D130043K22Rik, Ddx25, Unc79, Tmem151b, Atcay, Mab21l3, Gdap1l1, Fgf5, Kcna1, Bex2, Chrnb2, Cdh15, Htr5a, Shisa9, Cyp4f37, Map7d2,
Syt3, Sag, Celsr3, Gria2, Septin3, Sycp1, Cacna1c, Slc22a17, Pnma2, Bsn, Rbfox3, Sncb, Unc13a, Ndst3, Drd2, Slc4a10, Oprd1, Mast1, Lmx1b, L1cam, Ttc9b, Hpcal4, Arpp21, Elavl4, Faxc,
Fbll1, Sv2c, Csmd3, Elavl3, Slco1a4, Cnih2, Acer1, Atp1a3, Snap91, Tmem130, Disp2, Celf3, Lmbr1l, Rgs7, Syt5, Amer3, Slc17a6, Cdk5r2, Leng8, Baiap3, Syngr3, Grin1, Sez6l, Mapk8ip2, Gda,
Stx1a, Scg3, Fam131a, Zfp78, Hpca, Dgkb, Psd2, Cplx2, Ark2c, Gpm6a, Hivep3, Xkr7, Acsl6, Cyp4f17, Slc4a8, Tmem132b, Cacna1b, Mylk3, Ralyl, Tubb4a, Gad2, Nefl, Slco1a5, St8sia3, Golga7b,
Tmem212, Fsd2, Chgb, Epcip, Clvs2, Iqsec3, Fgf14, Slc6a17, Camk2b, Syt13, Prr36, Trpm3, Mobp, Ctnnd2, Glb1l3, Ksr2, Psd, Syt1, Carmil3, Gpr37l1, Clvs1, Mapre3, Cacng4, Kcnj6, Trp53tg5,
Scn1a, Scrt1, Asic4, Cacna1e, Rasgrf1, Nell2, Eef1a2, Gpr176, Mas1, Tmem179, Fut9, Ogdhl, Unc80, Aplp1, Slc7a14, Sptb, Rims2, Dnaaf1, Nphs1, Prmt8, Pak3, Ca10, Ptges3l, Snap25, Zdhhc22,
Slco1a6, Pcdhgc5, Slc3a1, Cacna1a, Hrh3, Camkv, Fam163a, Gng4, Slitrk5, Piwil1, Bex1, Kcnc1, Kif5a, Syt12, Olfm3, Syt16, Nol4, Cdh7, Slc6a11, Jph4, Scn8a, Frrs1l, Scn11a, Stxbp1, Gng3,
Gdi1, Inpp5f, Nrxn1, Tmem59l, Mtus2, Scg2, Trim72, Hap1, Tlcd3b, Prkcg, Acbd7, Kcnq2, Syt4, St8sia5, Caskin1, Rundc3a, Ca5a, Rxrg, Rab3b, Lhfpl4, Gabrg2, Sult4a1, Pcsk1n, Mog, Stxbp5l,
Slit1, Kif1a, Cacng8, Shisa7, Ap3b2
